# colon

Organism: Homo sapiens
Source: miEAA, TissueAtlas mature

microRNAs (880):
hsa-let-7a-5p, hsa-let-7b-3p, hsa-let-7b-5p, hsa-let-7c-5p, hsa-let-7d-3p, hsa-let-7d-5p, hsa-let-7e-5p, hsa-let-7f-1-3p, hsa-let-7f-5p, hsa-let-7g-5p, hsa-let-7i-5p, hsa-miR-1-3p, hsa-miR-100-5p, hsa-miR-101-3p, hsa-miR-101-5p, hsa-miR-103a-3p, hsa-miR-106b-5p, hsa-miR-107, hsa-miR-10a-3p, hsa-miR-10a-5p, hsa-miR-10b-3p, hsa-miR-10b-5p, hsa-miR-1180-3p, hsa-miR-1181, hsa-miR-1182,
hsa-miR-1183, hsa-miR-1185-1-3p, hsa-miR-1185-2-3p, hsa-miR-1202, hsa-miR-1207-5p, hsa-miR-1208, hsa-miR-122-5p, hsa-miR-1224-5p, hsa-miR-1225-5p, hsa-miR-1226-5p, hsa-miR-1227-5p, hsa-miR-1228-3p, hsa-miR-1228-5p, hsa-miR-1229-3p, hsa-miR-1229-5p, hsa-miR-1233-5p, hsa-miR-1234-3p, hsa-miR-1236-5p, hsa-miR-1237-3p, hsa-miR-1237-5p, hsa-miR-1238-3p, hsa-miR-1238-5p, hsa-miR-124-3p, hsa-miR-1246, hsa-miR-1247-3p,
hsa-miR-1249-3p, hsa-miR-1250-5p, hsa-miR-125a-3p, hsa-miR-125a-5p, hsa-miR-125b-1-3p, hsa-miR-125b-2-3p, hsa-miR-125b-5p, hsa-miR-126-3p, hsa-miR-126-5p, hsa-miR-1260a, hsa-miR-1260b, hsa-miR-1266-5p, hsa-miR-1268a, hsa-miR-1268b, hsa-miR-127-3p, hsa-miR-1273c, hsa-miR-1275, hsa-miR-1276, hsa-miR-128-3p, hsa-miR-1281, hsa-miR-1285-3p, hsa-miR-1285-5p, hsa-miR-1288-3p, hsa-miR-129-1-3p, hsa-miR-129-2-3p,
hsa-miR-129-5p, hsa-miR-1290, hsa-miR-1291, hsa-miR-1295b-3p, hsa-miR-1299, hsa-miR-1303, hsa-miR-1304-3p, hsa-miR-1305, hsa-miR-1306-3p, hsa-miR-1307-3p, hsa-miR-1307-5p, hsa-miR-130a-3p, hsa-miR-130b-3p, hsa-miR-132-3p, hsa-miR-132-5p, hsa-miR-1321, hsa-miR-1323, hsa-miR-133a-3p, hsa-miR-133b, hsa-miR-134-5p, hsa-miR-135a-3p, hsa-miR-135b-5p, hsa-miR-136-3p, hsa-miR-136-5p, hsa-miR-137-3p,
hsa-miR-138-2-3p, hsa-miR-139-3p, hsa-miR-139-5p, hsa-miR-140-3p, hsa-miR-140-5p, hsa-miR-141-3p, hsa-miR-142-3p, hsa-miR-142-5p, hsa-miR-143-3p, hsa-miR-143-5p, hsa-miR-144-3p, hsa-miR-145-3p, hsa-miR-145-5p, hsa-miR-1469, hsa-miR-146a-5p, hsa-miR-146b-5p, hsa-miR-1470, hsa-miR-1471, hsa-miR-148a-3p, hsa-miR-148b-3p, hsa-miR-149-3p, hsa-miR-149-5p, hsa-miR-150-3p, hsa-miR-150-5p, hsa-miR-151a-3p,
hsa-miR-151a-5p, hsa-miR-151b, hsa-miR-152-3p, hsa-miR-1539, hsa-miR-154-5p, hsa-miR-155-5p, hsa-miR-1587, hsa-miR-15a-5p, hsa-miR-15b-5p, hsa-miR-16-2-3p, hsa-miR-16-5p, hsa-miR-17-3p, hsa-miR-17-5p, hsa-miR-181a-5p, hsa-miR-181b-5p, hsa-miR-181c-5p, hsa-miR-181d-5p, hsa-miR-1825, hsa-miR-184, hsa-miR-185-5p, hsa-miR-186-3p, hsa-miR-186-5p, hsa-miR-187-5p, hsa-miR-188-5p, hsa-miR-18a-5p,
hsa-miR-18b-3p, hsa-miR-18b-5p, hsa-miR-1909-5p, hsa-miR-191-3p, hsa-miR-1910-5p, hsa-miR-1911-5p, hsa-miR-1914-3p, hsa-miR-1915-3p, hsa-miR-1915-5p, hsa-miR-192-3p, hsa-miR-192-5p, hsa-miR-193a-3p, hsa-miR-193a-5p, hsa-miR-193b-3p, hsa-miR-193b-5p, hsa-miR-194-3p, hsa-miR-194-5p, hsa-miR-195-3p, hsa-miR-195-5p, hsa-miR-196a-5p, hsa-miR-196b-5p, hsa-miR-197-3p, hsa-miR-197-5p, hsa-miR-1972, hsa-miR-1973,
hsa-miR-198, hsa-miR-199a-3p, hsa-miR-199a-5p, hsa-miR-199b-5p, hsa-miR-19a-3p, hsa-miR-19b-3p, hsa-miR-200a-3p, hsa-miR-200a-5p, hsa-miR-200b-3p, hsa-miR-200b-5p, hsa-miR-200c-3p, hsa-miR-202-3p, hsa-miR-203a-3p, hsa-miR-204-5p, hsa-miR-206, hsa-miR-20a-3p, hsa-miR-20a-5p, hsa-miR-20b-5p, hsa-miR-21-3p, hsa-miR-21-5p, hsa-miR-210-3p, hsa-miR-211-3p, hsa-miR-211-5p, hsa-miR-2116-3p, hsa-miR-2117,
hsa-miR-212-3p, hsa-miR-214-3p, hsa-miR-214-5p, hsa-miR-215-5p, hsa-miR-218-5p, hsa-miR-219a-5p, hsa-miR-22-3p, hsa-miR-22-5p, hsa-miR-221-3p, hsa-miR-222-3p, hsa-miR-223-3p, hsa-miR-224-5p, hsa-miR-2276-3p, hsa-miR-2277-3p, hsa-miR-2278, hsa-miR-2392, hsa-miR-23a-3p, hsa-miR-23a-5p, hsa-miR-23b-3p, hsa-miR-23c, hsa-miR-24-1-5p, hsa-miR-24-3p, hsa-miR-2467-3p, hsa-miR-25-3p, hsa-miR-26a-5p,
hsa-miR-26b-5p, hsa-miR-27a-3p, hsa-miR-27b-3p, hsa-miR-28-3p, hsa-miR-28-5p, hsa-miR-2861, hsa-miR-296-5p, hsa-miR-297, hsa-miR-299-5p, hsa-miR-29a-3p, hsa-miR-29a-5p, hsa-miR-29b-1-5p, hsa-miR-29b-3p, hsa-miR-29c-3p, hsa-miR-29c-5p, hsa-miR-301a-3p, hsa-miR-302c-5p, hsa-miR-3064-5p, hsa-miR-3074-3p, hsa-miR-30a-3p, hsa-miR-30a-5p, hsa-miR-30b-3p, hsa-miR-30b-5p, hsa-miR-30c-1-3p, hsa-miR-30c-2-3p,
hsa-miR-30c-5p, hsa-miR-30d-5p, hsa-miR-30e-3p, hsa-miR-30e-5p, hsa-miR-31-5p, hsa-miR-3120-3p, hsa-miR-3121-3p, hsa-miR-3125, hsa-miR-3127-5p, hsa-miR-3130-3p, hsa-miR-3130-5p, hsa-miR-3131, hsa-miR-3132, hsa-miR-3135b, hsa-miR-3137, hsa-miR-3138, hsa-miR-3141, hsa-miR-3147, hsa-miR-3148, hsa-miR-3149, hsa-miR-3150b-3p, hsa-miR-3150b-5p, hsa-miR-3154, hsa-miR-3155b, hsa-miR-3156-5p,
hsa-miR-3158-3p, hsa-miR-3158-5p, hsa-miR-3161, hsa-miR-3162-3p, hsa-miR-3162-5p, hsa-miR-3163, hsa-miR-3173-3p, hsa-miR-3174, hsa-miR-3176, hsa-miR-3177-3p, hsa-miR-3177-5p, hsa-miR-3180, hsa-miR-3180-3p, hsa-miR-3180-5p, hsa-miR-3181, hsa-miR-3184-3p, hsa-miR-3185, hsa-miR-3186-3p, hsa-miR-3187-3p, hsa-miR-3187-5p, hsa-miR-3188, hsa-miR-3189-3p, hsa-miR-3189-5p, hsa-miR-3190-3p, hsa-miR-3190-5p,
hsa-miR-3193, hsa-miR-3194-5p, hsa-miR-3195, hsa-miR-3196, hsa-miR-3197, hsa-miR-3198, hsa-miR-32-3p, hsa-miR-32-5p, hsa-miR-3200-5p, hsa-miR-3202, hsa-miR-320a-3p, hsa-miR-320b, hsa-miR-320c, hsa-miR-320d, hsa-miR-320e, hsa-miR-324-3p, hsa-miR-324-5p, hsa-miR-326, hsa-miR-328-3p, hsa-miR-330-3p, hsa-miR-331-3p, hsa-miR-335-3p, hsa-miR-335-5p, hsa-miR-337-3p, hsa-miR-337-5p,
hsa-miR-338-3p, hsa-miR-338-5p, hsa-miR-339-3p, hsa-miR-33a-5p, hsa-miR-33b-3p, hsa-miR-340-5p, hsa-miR-342-3p, hsa-miR-345-3p, hsa-miR-345-5p, hsa-miR-34a-5p, hsa-miR-34b-5p, hsa-miR-34c-3p, hsa-miR-3605-5p, hsa-miR-361-3p, hsa-miR-361-5p, hsa-miR-3610, hsa-miR-3614-5p, hsa-miR-3616-3p, hsa-miR-3617-5p, hsa-miR-3619-5p, hsa-miR-362-3p, hsa-miR-362-5p, hsa-miR-3620-3p, hsa-miR-3620-5p, hsa-miR-3621,
hsa-miR-3622a-5p, hsa-miR-3622b-5p, hsa-miR-363-3p, hsa-miR-3646, hsa-miR-3648, hsa-miR-3650, hsa-miR-3651, hsa-miR-3652, hsa-miR-3654, hsa-miR-3659, hsa-miR-365a-3p, hsa-miR-365a-5p, hsa-miR-365b-5p, hsa-miR-3660, hsa-miR-3663-3p, hsa-miR-3663-5p, hsa-miR-3665, hsa-miR-3667-5p, hsa-miR-3675-3p, hsa-miR-3677-3p, hsa-miR-3678-3p, hsa-miR-3679-3p, hsa-miR-3679-5p, hsa-miR-3680-3p, hsa-miR-3682-3p,
hsa-miR-3689a-5p, hsa-miR-3689b-3p, hsa-miR-3689f, hsa-miR-3692-5p, hsa-miR-370-3p, hsa-miR-3713, hsa-miR-3714, hsa-miR-371a-5p, hsa-miR-371b-5p, hsa-miR-373-5p, hsa-miR-374a-5p, hsa-miR-374b-5p, hsa-miR-374c-5p, hsa-miR-375-3p, hsa-miR-376a-3p, hsa-miR-376c-3p, hsa-miR-377-3p, hsa-miR-378a-3p, hsa-miR-378a-5p, hsa-miR-378b, hsa-miR-378c, hsa-miR-378d, hsa-miR-378e, hsa-miR-378f, hsa-miR-378g,
hsa-miR-378i, hsa-miR-378j, hsa-miR-381-3p, hsa-miR-382-5p, hsa-miR-383-5p, hsa-miR-3907, hsa-miR-3911, hsa-miR-3917, hsa-miR-3923, hsa-miR-3925-5p, hsa-miR-3926, hsa-miR-3934-3p, hsa-miR-3934-5p, hsa-miR-3935, hsa-miR-3937, hsa-miR-3938, hsa-miR-3940-5p, hsa-miR-3944-5p, hsa-miR-3945, hsa-miR-3960, hsa-miR-3976, hsa-miR-409-3p, hsa-miR-410-3p, hsa-miR-422a, hsa-miR-423-3p,
hsa-miR-423-5p, hsa-miR-424-3p, hsa-miR-424-5p, hsa-miR-425-3p, hsa-miR-425-5p, hsa-miR-4251, hsa-miR-4253, hsa-miR-4257, hsa-miR-4259, hsa-miR-4260, hsa-miR-4261, hsa-miR-4265, hsa-miR-4267, hsa-miR-4269, hsa-miR-4270, hsa-miR-4271, hsa-miR-4274, hsa-miR-4280, hsa-miR-4281, hsa-miR-4282, hsa-miR-4284, hsa-miR-4286, hsa-miR-429, hsa-miR-4290, hsa-miR-4291,
hsa-miR-4294, hsa-miR-4296, hsa-miR-4298, hsa-miR-4299, hsa-miR-4300, hsa-miR-4303, hsa-miR-4304, hsa-miR-4306, hsa-miR-431-5p, hsa-miR-4310, hsa-miR-4311, hsa-miR-4312, hsa-miR-4313, hsa-miR-4314, hsa-miR-4315, hsa-miR-4317, hsa-miR-432-5p, hsa-miR-4322, hsa-miR-4323, hsa-miR-4324, hsa-miR-4327, hsa-miR-4328, hsa-miR-4418, hsa-miR-4421, hsa-miR-4422,
hsa-miR-4428, hsa-miR-4429, hsa-miR-4430, hsa-miR-4433a-3p, hsa-miR-4433a-5p, hsa-miR-4436a, hsa-miR-4436b-3p, hsa-miR-4436b-5p, hsa-miR-4440, hsa-miR-4441, hsa-miR-4442, hsa-miR-4443, hsa-miR-4444, hsa-miR-4446-3p, hsa-miR-4447, hsa-miR-4449, hsa-miR-4450, hsa-miR-4451, hsa-miR-4455, hsa-miR-4458, hsa-miR-4462, hsa-miR-4463, hsa-miR-4465, hsa-miR-4466, hsa-miR-4468,
hsa-miR-4470, hsa-miR-4472, hsa-miR-4476, hsa-miR-4478, hsa-miR-4481, hsa-miR-4482-3p, hsa-miR-4483, hsa-miR-4484, hsa-miR-4485-3p, hsa-miR-4486, hsa-miR-4487, hsa-miR-4488, hsa-miR-4489, hsa-miR-4492, hsa-miR-4494, hsa-miR-4496, hsa-miR-4497, hsa-miR-4499, hsa-miR-4502, hsa-miR-4505, hsa-miR-4506, hsa-miR-4507, hsa-miR-4508, hsa-miR-450a-5p, hsa-miR-4513,
hsa-miR-4514, hsa-miR-4515, hsa-miR-4516, hsa-miR-4519, hsa-miR-451a, hsa-miR-452-5p, hsa-miR-4522, hsa-miR-4526, hsa-miR-4530, hsa-miR-4531, hsa-miR-4533, hsa-miR-4534, hsa-miR-4535, hsa-miR-4538, hsa-miR-4539, hsa-miR-454-3p, hsa-miR-455-3p, hsa-miR-455-5p, hsa-miR-4632-5p, hsa-miR-4633-5p, hsa-miR-4634, hsa-miR-4636, hsa-miR-4638-3p, hsa-miR-4638-5p, hsa-miR-4640-3p,
hsa-miR-4640-5p, hsa-miR-4642, hsa-miR-4644, hsa-miR-4646-3p, hsa-miR-4646-5p, hsa-miR-4647, hsa-miR-4648, hsa-miR-4649-3p, hsa-miR-4651, hsa-miR-4652-3p, hsa-miR-4653-3p, hsa-miR-4654, hsa-miR-4655-3p, hsa-miR-4655-5p, hsa-miR-4656, hsa-miR-4657, hsa-miR-4659a-3p, hsa-miR-4660, hsa-miR-4664-3p, hsa-miR-4665-3p, hsa-miR-4665-5p, hsa-miR-4666b, hsa-miR-4667-3p, hsa-miR-4667-5p, hsa-miR-4668-5p,
hsa-miR-4669, hsa-miR-4672, hsa-miR-4673, hsa-miR-4674, hsa-miR-4676-5p, hsa-miR-4682, hsa-miR-4685-5p, hsa-miR-4687-3p, hsa-miR-4688, hsa-miR-4689, hsa-miR-4690-5p, hsa-miR-4695-5p, hsa-miR-4697-3p, hsa-miR-4697-5p, hsa-miR-4698, hsa-miR-4700-3p, hsa-miR-4701-3p, hsa-miR-4701-5p, hsa-miR-4707-3p, hsa-miR-4707-5p, hsa-miR-4710, hsa-miR-4713-3p, hsa-miR-4714-5p, hsa-miR-4715-5p, hsa-miR-4716-3p,
hsa-miR-4716-5p, hsa-miR-4717-3p, hsa-miR-4721, hsa-miR-4725-3p, hsa-miR-4725-5p, hsa-miR-4726-5p, hsa-miR-4727-3p, hsa-miR-4728-3p, hsa-miR-4728-5p, hsa-miR-4731-3p, hsa-miR-4732-5p, hsa-miR-4733-5p, hsa-miR-4734, hsa-miR-4737, hsa-miR-4738-3p, hsa-miR-4739, hsa-miR-4740-5p, hsa-miR-4741, hsa-miR-4743-5p, hsa-miR-4745-5p, hsa-miR-4746-3p, hsa-miR-4746-5p, hsa-miR-4748, hsa-miR-4749-3p, hsa-miR-4749-5p,
hsa-miR-4750-5p, hsa-miR-4753-5p, hsa-miR-4755-3p, hsa-miR-4758-3p, hsa-miR-4758-5p, hsa-miR-4763-3p, hsa-miR-4767, hsa-miR-4768-3p, hsa-miR-4769-3p, hsa-miR-4769-5p, hsa-miR-4770, hsa-miR-4773, hsa-miR-4776-5p, hsa-miR-4778-5p, hsa-miR-4783-3p, hsa-miR-4784, hsa-miR-4785, hsa-miR-4786-3p, hsa-miR-4787-3p, hsa-miR-4787-5p, hsa-miR-4788, hsa-miR-4793-3p, hsa-miR-4793-5p, hsa-miR-4800-5p, hsa-miR-483-3p,
hsa-miR-483-5p, hsa-miR-484, hsa-miR-486-5p, hsa-miR-487b-3p, hsa-miR-490-3p, hsa-miR-490-5p, hsa-miR-492, hsa-miR-493-3p, hsa-miR-494-3p, hsa-miR-495-3p, hsa-miR-497-5p, hsa-miR-498-5p, hsa-miR-499a-5p, hsa-miR-5001-5p, hsa-miR-5003-3p, hsa-miR-5003-5p, hsa-miR-5006-5p, hsa-miR-5008-3p, hsa-miR-5008-5p, hsa-miR-500a-3p, hsa-miR-500a-5p, hsa-miR-500b-5p, hsa-miR-501-5p, hsa-miR-5010-3p, hsa-miR-5010-5p,
hsa-miR-502-3p, hsa-miR-502-5p, hsa-miR-505-3p, hsa-miR-5088-5p, hsa-miR-5090, hsa-miR-5093, hsa-miR-5100, hsa-miR-512-3p, hsa-miR-513a-3p, hsa-miR-513a-5p, hsa-miR-513b-5p, hsa-miR-513c-5p, hsa-miR-514b-5p, hsa-miR-516a-5p, hsa-miR-516b-5p, hsa-miR-517-5p, hsa-miR-5188, hsa-miR-5189-5p, hsa-miR-518a-5p, hsa-miR-518c-5p, hsa-miR-5190, hsa-miR-5194, hsa-miR-5195-3p, hsa-miR-5195-5p, hsa-miR-5196-5p,
hsa-miR-519e-5p, hsa-miR-520b-3p, hsa-miR-520d-3p, hsa-miR-520e-3p, hsa-miR-525-5p, hsa-miR-526b-5p, hsa-miR-532-3p, hsa-miR-532-5p, hsa-miR-539-5p, hsa-miR-542-5p, hsa-miR-545-3p, hsa-miR-548ae-3p, hsa-miR-548ai, hsa-miR-548aj-3p, hsa-miR-548am-5p, hsa-miR-548ap-3p, hsa-miR-548c-3p, hsa-miR-548d-5p, hsa-miR-548f-3p, hsa-miR-548q, hsa-miR-548x-3p, hsa-miR-550a-3-5p, hsa-miR-550a-5p, hsa-miR-550b-2-5p, hsa-miR-551b-3p,
hsa-miR-551b-5p, hsa-miR-557, hsa-miR-5571-5p, hsa-miR-5572, hsa-miR-5580-3p, hsa-miR-5581-5p, hsa-miR-5584-5p, hsa-miR-5585-3p, hsa-miR-5587-5p, hsa-miR-563, hsa-miR-564, hsa-miR-5684, hsa-miR-5685, hsa-miR-5696, hsa-miR-5700, hsa-miR-5703, hsa-miR-5708, hsa-miR-572, hsa-miR-5739, hsa-miR-574-3p, hsa-miR-574-5p, hsa-miR-575, hsa-miR-5787, hsa-miR-582-5p, hsa-miR-583,
hsa-miR-584-5p, hsa-miR-590-5p, hsa-miR-595, hsa-miR-596, hsa-miR-598-3p, hsa-miR-601, hsa-miR-602, hsa-miR-605-5p, hsa-miR-6068, hsa-miR-6069, hsa-miR-6071, hsa-miR-6073, hsa-miR-6074, hsa-miR-6075, hsa-miR-6076, hsa-miR-6081, hsa-miR-6083, hsa-miR-6084, hsa-miR-6085, hsa-miR-6086, hsa-miR-6088, hsa-miR-6089, hsa-miR-6090, hsa-miR-610, hsa-miR-6124,
hsa-miR-6125, hsa-miR-6126, hsa-miR-6127, hsa-miR-6129, hsa-miR-6130, hsa-miR-6131, hsa-miR-6132, hsa-miR-6133, hsa-miR-6134, hsa-miR-614, hsa-miR-6165, hsa-miR-617, hsa-miR-622, hsa-miR-623, hsa-miR-625-3p, hsa-miR-625-5p, hsa-miR-627-5p, hsa-miR-628-3p, hsa-miR-629-3p, hsa-miR-630, hsa-miR-631, hsa-miR-632, hsa-miR-634, hsa-miR-636, hsa-miR-638,
hsa-miR-642a-3p, hsa-miR-642b-3p, hsa-miR-648, hsa-miR-650, hsa-miR-6500-3p, hsa-miR-6500-5p, hsa-miR-6507-3p, hsa-miR-6507-5p, hsa-miR-6508-5p, hsa-miR-6509-5p, hsa-miR-6510-5p, hsa-miR-6511a-3p, hsa-miR-6511a-5p, hsa-miR-6511b-3p, hsa-miR-6511b-5p, hsa-miR-6512-5p, hsa-miR-6515-3p, hsa-miR-6515-5p, hsa-miR-652-3p, hsa-miR-652-5p, hsa-miR-654-3p, hsa-miR-654-5p, hsa-miR-659-3p, hsa-miR-660-3p, hsa-miR-660-5p,
hsa-miR-662, hsa-miR-663a, hsa-miR-663b, hsa-miR-664a-3p, hsa-miR-664a-5p, hsa-miR-664b-3p, hsa-miR-664b-5p, hsa-miR-665, hsa-miR-670-5p, hsa-miR-671-5p, hsa-miR-6716-5p, hsa-miR-6717-5p, hsa-miR-6718-5p, hsa-miR-6722-3p, hsa-miR-6724-5p, hsa-miR-7-1-3p, hsa-miR-7-5p, hsa-miR-708-5p, hsa-miR-711, hsa-miR-718, hsa-miR-758-5p, hsa-miR-760, hsa-miR-762, hsa-miR-765, hsa-miR-766-3p,
hsa-miR-766-5p, hsa-miR-769-3p, hsa-miR-769-5p, hsa-miR-770-5p, hsa-miR-873-3p, hsa-miR-874-3p, hsa-miR-877-5p, hsa-miR-885-5p, hsa-miR-887-3p, hsa-miR-892b, hsa-miR-9-3p, hsa-miR-9-5p, hsa-miR-921, hsa-miR-92a-3p, hsa-miR-92b-3p, hsa-miR-93-5p, hsa-miR-933, hsa-miR-934, hsa-miR-936, hsa-miR-937-5p, hsa-miR-939-3p, hsa-miR-939-5p, hsa-miR-940, hsa-miR-95-3p, hsa-miR-96-5p,
hsa-miR-98-3p, hsa-miR-98-5p, hsa-miR-99a-5p, hsa-miR-99b-3p, hsa-miR-99b-5p
